Organism: Rattus norvegicus
Source: Gene Ontology annotations
Aspect: molecular function
Evidence codes: IDA direct assay; IEA electronic annotation; IMP mutant phenotype; ISO sequence orthology

Genes annotated directly (3):
- Cyp3a18 (cytochrome P450, family 3, subfamily a, polypeptide 18): enables, IDA PMID:8845857
- Cyp2b3 (cytochrome P450, family 2, subfamily b, polypeptide 3): enables, ISO
- Cyp2c11 (cytochrome P450, subfamily 2, polypeptide 11): enables, IDA PMID:2434473; IMP PMID:8611037; IEA

GO term: testosterone 16-alpha-hydroxylase activity
Catalysis of the reaction: O2 + reduced [NADPH--hemoprotein reductase] + testosterone = 16alpha,17beta-dihydroxyandrost-4-en-3-one + H+ + H2O + oxidized [NADPH--hemoprotein reductase].
Identifier: GO:0008390
Parent terms: is a steroid hydroxylase activity; is a oxidoreductase activity, acting on paired donors, with incorporation or reduction of molecular oxygen, reduced flavin or flavoprotein as one donor, and incorporation of one atom of oxygen
